# Activated Dc (id:34)

Organism: Homo sapiens
Source: Enrichr library HuBMAP ASCT plus B augmented w RNAseq Coexpression
Set type: marker genes of a cell type
Resource: https://hubmapconsortium.github.io/ccf-asct-reporter/

Genes (123):
CCL4 TREM1 RTP4 NCF1 FPR3 LSP1 ERICH1 FCER1G FGR ALOX5AP MT2A TFEC CD14 TNF THEMIS2 TFPI2 HLA-DRA GPR84 HCK B2M TNFAIP2 ITGB2 CAPG HLA-DMA HOPX
CCRL2 SLAMF7 RNASE6 NCF1C CD300A SRGN PPA1 ADAMDEC1 SIGLEC1 MARCKSL1 HLA-DRB1 IL12B KIF2A CASP1 SIGLEC9 LILRB1 CD68 MNDA CARD16 TIFAB NCF4 IDO1 NUB1 HLA-DPB1 CCL3L3
FCGR3A EPSTI1 IER3 CD86 LY96 CCL3 C1QB GBP2 TNFRSF1B PILRA PSMB9 GBP1 NCF2 SLAMF8 CSF2RB MIR155HG SIGLEC7 PLEK CD40 NCF1B HLA-E TMEM176A SPI1 RASSF4 HLA-DRB3
CTSS LAPTM5 BCL2A1 CXCL9 TNFSF13B MMP9 CD300C CCL19 C1QA TYROBP ACP5 C3AR1 HLA-B MS4A7 CCL4L2 IL1B CXCL10 TXN SLC15A3 BASP1 ITGAX TYMP CCR1 TMEM176B CD48
TLR8 AQP9 LILRB2 CCR5 IL1RN EBI3 FSCN1 PTAFR LGALS9 AIF1 CCL17 IL4I1 CLEC10A IFI30 CCL8 ICAM1 MS4A4A HLA-DPA1 MPEG1 LY86 CD74 STX11 CYBB
